positive regulation of estradiol secretion
Canis lupus familiaris, Gene Ontology annotations

Any process that activates or increases the frequency, rate or extent of estradiol secretion.

Identifier: GO:2000866
Synonyms: positive regulation of oestradiol secretion
Parent terms: is a positive regulation of steroid hormone secretion; is a regulation of estradiol secretion
Regulates: positively regulates estradiol secretion
Aspect: biological process
Evidence codes: IEA electronic annotation

Genes annotated directly (1):
- CYP19A1 (cytochrome P450 family 19 subfamily A member 1): involved in, IEA
